Organism: Homo sapiens
Source: ChEA3 tissue library, brain
Content: genes co-expressed with the factor in samples of this tissue

Co-expressed genes (300):
OR7E155P, ZNF286A, TMEM236, CTCFL, RDH16, ARMS2, FYB2, RP11-749H20.3, APELA, TRA2A, HTN1, AMD1P4, HSD17B2, CLLU1, TCF23, ANKRD10, ALPK1, ZNF716, ANKLE1, CYSLTR2, GADL1, ARID2, CASP2, CSNK1A1, AKR1B15,
SLC30A2, ACSM2A, DYNAP, GALR1, EIF4E, RP11-307A17.2, TMEM40, ZNF969P, SLC5A1, PTGR2, AASS, C4BPB, SPN, PHIP, METTL21EP, PDE6A, CCDC38, ARHGAP15, RP1-76C18.1, MTPAP, NIBAN3, SPATA6L, TRIM59, GCSAML, EFCAB3,
IL12B, F2RL3, TRAPPC3L, PABPC1P11, NANOG, DNAJC24, RP11-484L7.2, PARP15, IARS2P1, TOR1AIP2, RP11-153M7.3, RP11-568K15.1, TOGARAM2, CASP14, CFAP69, OLA1P3, TBL1XR1, TNFSF14, RNF125, SLC22A25, PTBP2, SPATA1, ACSM2B, SKIDA1, LDHAL6CP,
RANP7, TUT4, SRSF10, BCL2L14, TDRD12, FAM106A, KIR3DX1, EYS, POTEC, ATP8B3, RANBP17, RAP2C, CASP10, ZBP1, NFE2L3P1, LRRC74B, CHP2, KCTD18, NUDT19, MDS2, ZDHHC15, NECTIN4, CCL28, RP11-647O20.1, NBPF14,
DFFBP1, THUMPD1, CTC-359D24.3, CFAP107, HMGB1P7, PARPBP, CNOT9, THRAP3, IAH1, CLEC4C, ATP6V0D2, SLFN12L, DMBT1L1, ZNF487, TGFBR1, RP11-468N14.11, DELEC1, TLK1, DNAJB7, XKR5, C2orf81, AK3P4, TMEM154, RPL6P5, C4orf36,
SEC14L6, MYOM3, UGT2A1, RP11-428G5.7, KIR2DL4, ADGRE2, HNRNPH1, GTF2IP7, DCUN1D4, ZNF812P, RO60, SBNO1, ZNF789, ZFP42, SLC14A2, LINC02898, HBP1, SLX4IP, TNFRSF9, NBEAL1, LCLAT1, GLYATL1, MAPK1IP1L, HTN3, RPL38P4,
IL2RA, FMO5, PKD1L2, GTSF1, GSDMA, SRSF6, ADH4, TRAPPC2, CIROZ, WDR35, CLCN3P1, LCK, ZC3H11D, IZUMO2, SPDYE21, TOB1, MRPL42, SULT1C5P, SYNE3, RP5-1000K24.2, PAFAH1B2, AEBP2, EFCAB5, MDM4, MMS22L,
RP1-217P22.2, LTV1P1, KCNK6, FBXO24, LDHB, RP11-515E23.1, TCAM1P, MGAT4EP, RP11-286N22.8, OCLN, SPDYE5, HSPE1P13, PAAF1, SLC16A4, INO80D, CAVIN4, LILRA2, CTD-2206N4.4, RP11-235G24.2, TP53BP1, LY9, DNAJC3, C5AR2, SDR42E1, NXNL2,
CABP4, ZNF649, PPP5D1P, RP11-490K7.4, MCOLN2, HCAR1, TMEM209, MLKL, KCNE4, RP11-434J24.2, RP11-44F14.1, ZNF814, CD180, RP11-455G16.1, RP11-203I2.2, CEACAM1, KLRD1, LCOR, FAM151B, PRRG4, OR7D2, ZNF91, FAM106C, ZNF286B, POTEH,
ERVW-1, AP002962.1, DCLRE1C, INO80C, SEC22B, USP26, PTCD3, TGIF1, SRSF3, CLEC17A, RP4-635E18.9, LYN, CTC-281F24.3, NPAP1, PPIP5K2, ITK, RP11-79L9.2, SPDYE2, TRPM7, ETNK1, TMEM33, SIGLEC10, CCDC77, OR7E4P, ARHGAP8,
CLK1, ADGRF1, KCNA7, CCN5, MOCOS, OPRM1, CA6, FER1L5, JKAMP, TIGD1, AC004076.7, HELB, ALG10B, NUDT16L2P, RP11-386I23.1, GABPB2, ZNF134, PATE4, POGZ, SH2D3A, FAM117B, PNPLA1, CDKL3, TASL, SIGLEC28P,
RP13-346H10.2, ACTR3C, CTD-2311M21.2, CCNB2, C3orf70, PPP1CB, PINLYP, MTF2, AL365202.1, BEND2, ZNF284, SLC71A3P, KLRK1, CYSLTR1, PCMTD1, RFTN1P1, POU5F2, C1QTNF9, FBXO48, LILRB4, VNN3P, NUP107, AC073551.1, KLHL28, UGT2B15

Transcription factor: ZNF394 (zinc finger protein 394)
